NUAK2 (NUAK family kinase 2)
Homo sapiens, KEA3, The Kinase Library library

Content: substrates predicted from peptide-array kinase motifs

Predicted substrates (854):
AATF, ABCB1, ABL1, ABL2, ABLIM1, ABLIM3, ABR, ACAP1, ACIN1, ACSS2, ADCY6, ADD1, ADD2, ADD3, ADGRL2, ADNP, ADRA1A, AFF2, AGAP3, AGPS, AHCTF1, AHR, AJM1, AKAP12, ALDH1A3,
ALDOA, ALYREF, AMPH, ANKRD27, APBB2, APC, APC2, APOBEC3B, APTX, ARAP2, ARAP3, ARGLU1, ARHGAP11A, ARHGAP15, ARHGAP19, ARHGAP21, ARHGAP22, ARHGAP23, ARHGAP29, ARHGAP32, ARHGAP6, ARHGEF17, ARHGEF2, ARHGEF28, ARHGEF37,
ARHGEF7, ARID1B, ARID5B, ARX, ASH1L, ATAD2, ATF1, ATIC, ATOSB, ATP10B, ATP1B4, ATXN2, ATXN2L, ATXN3, AURKB, BAHD1, BAIAP2L2, BAZ2B, BBX, BDP1, BICC1, BIRC6, BLTP1, BLTP2, BLTP3A,
BLVRA, BMAL1, BMPER, BMX, BNIP3, BOD1L1, BOP1, BRCA1, BRCA2, BRD1, BRPF3, BRWD1, BSN, BTK, BTN3A3, CABLES1, CABLES2, CACNA1B, CAD, CALCOCO1, CAMK2G, CAMKK1, CAMKK2, CAMSAP1, CAMSAP2,
CARD11, CARMIL2, CASC3, CASP6, CASP9, CAVIN2, CBX4, CCDC85A, CCDC88A, CCDC88B, CCDC91, CCNY, CCR7, CD244, CD74, CDC26, CDCA2, CDCA7L, CDK16, CDK17, CDK5R1, CDKN1A, CECR2, CEP135, CEP170,
CEP170B, CEP350, CEP57, CERT1, CFTR, CHD8, CHERP, CHKB, CHMP4C, CHRM1, CIAPIN1, CIBAR1, CIT, CLASP1, CLCN2, CLIP1, CLK2, CLK3, COBLL1, COPA, COPB1, CREB1, CREBBP, CRK, CRTC1,
CRYBG1, CTDP1, CTDSPL2, CTNND1, CTTNBP2, CUL4A, CUX1, CXXC1, CYLD, CYS1, CYTH1, DAPK1, DAPP1, DBNL, DCLRE1C, DCUN1D4, DDX20, DDX39A, DDX3X, DEF6, DENND1C, DENND4A, DENND4C, DEPDC5, DES,
DESI1, DFFA, DHX36, DISP2, DLC1, DLGAP1, DLGAP4, DMXL1, DNAJC11, DNAJC21, DNPH1, DOCK11, DOK3, DONSON, DOP1A, DPH7, DPYSL5, DRD2, DRD3, DSP, DST, DUOX1, DVL3, DYNC1LI1, E2F7,
ECT2, EDNRA, EEPD1, EGFR, EGR1, EIF3D, EIF4G1, EIF4G3, ELK3, EML1, ENDOG, EOMES, EP300, EPB41L4A, EPPK1, EPS8, EPS8L1, ERBB2, ERBIN, EXPH5, FADD, FAF1, FAM117B, FAM171B, FAM219A,
FAM53B, FARP2, FASN, FCHO2, FCMR, FGD1, FGD6, FGF1, FHOD1, FLNA, FLNC, FNIP1, FOXG1, FOXK2, FOXO1, FOXO3, FOXO4, FOXP1, FRMD4B, FRMD8, FRY, FRYL, FXYD1, GABRB1, GABRB3,
GART, GAS2L1, GATA6, GCN1, GEM, GFAP, GFPT1, GGA2, GLCCI1, GLI2, GMDS, GPI, GPR174, GPSM2, GRIN1, GRIN2A, GRIPAP1, GRK4, GRM7, GTSE1, H2AX, H2BC3, HCN1, HDAC8, HDGFL2,
HECW2, HEXIM1, HIVEP2, HMGCR, HNF4A, HNRNPA0, HNRNPA2B1, HNRNPU, HPS3, IFT54, IGFBP1, IL2RA, ILF3, INAVA, INCENP, IQCC, IQCE, IRAK3, IRF2BP1, IRS1, ISCU, ITPKB, ITPR1, ITSN1, ITSN2,
JAKMIP1, JPH2, JPH3, JRK, KCNB2, KCNH2, KCNJ16, KCNK12, KCNK2, KCNN3, KCNN4, KDM5C, KIAA1217, KIAA1614, KIAA1671, KIF13A, KIF14, KIF1C, KIF23, KIF27, KIF7, KLC2, KLC3, KLC4, KMT2A,
KMT2C, KMT2D, KMT2E, KNL1, KRT18, LARP1, LARP4B, LAYN, LCK, LDB1, LEMD2, LHX3, LIMD2, LIMK2, LMF2, LMNB1, LMO7, LNX1, LRCH1, LRCH4, LRFN1, LSP1, LSR, LYL1, LYSMD1,
LYSMD3, LYST, MACF1, MADD, MAGED2, MAP1B, MAP1S, MAP2, MAP3K11, MAP3K2, MAP3K20, MAP3K7, MAP4K3, MAP4K5, MAP7D1, MAPKAP1, MAPKBP1, MAPT, MARCKS, MAST2, MAST3, MAST4, MATR3, MB21D2, MCOLN2,
MCTP2, MDC1, MED26, MEFV, MEPCE, MFF, MGLL, MID1, MID2, MIDEAS, MIER1, MIIP, MISP, MKI67, MKNK1, MLLT10, MLLT6, MLXIPL, MMP14, MNAT1, MORC3, MSH2, MSN, MTCH1, MTCL1,
MTCL2, MTFR1L, MTSS1, MTSS2, MTUS1, MYBPC3, MYL9, MYLK2, MYO18A, MYO9B, MYOD1, MYOM2, MYOM3, MYOT, MZT2A, MZT2B, NADK, NAV1, NAV2, NCAPD2, NCAPH, NCAPH2, NCF1, NCK1, NCK2,
NCOA6, NCOR2, NCSTN, NEB, NECTIN4, NEDD4L, NEK1, NET1, NGDN, NHSL3, NIPBL, NIT2, NKX2-5, NLRP3, NOL10, NOLC1, NOP2, NOP56, NOS3, NOSIP, NOTCH2, NRSN2, NSD1, NSFL1C, NSMCE4A,
NUDT9, NUFIP2, NUMB, NUMBL, NUP98, OAS2, ORC1, OSBPL11, P2RY2, PABIR1, PAK4, PAK6, PALLD, PALM2AKAP2, PANK2, PANK4, PAPOLA, PARN, PARP1, PARP12, PBRM1, PCDH12, PCF11, PCNX1, PDCD4,
PDE11A, PDE3A, PDE3B, PDE7A, PDE7B, PDZD2, PDZD7, PEA15, PEBP1, PELI1, PEX1, PFKFB2, PFKFB3, PFKM, PGM1, PHACTR2, PHACTR4, PHF2, PHF3, PHIP, PHKA1, PHKA2, PHLDB1, PHLDB2, PHLPP1,
PHLPP2, PI4KB, PIK3AP1, PIK3R1, PIK3R4, PIK3R5, PIP5K1A, PIP5K1B, PITPNM3, PKP1, PKP3, PKP4, PLA2G4A, PLCD3, PLD1, PLEC, PLEK, PLEKHA5, PLEKHA6, PLEKHG3, PLEKHG4, PLEKHH2, PLEKHO1, PLEKHO2, PLK1,
PLK4, PNISR, POLR1C, PPARGC1A, PPFIBP2, PPIG, PPIP5K2, PPM1H, PPP1R12A, PPP1R12B, PPP1R12C, PPP1R13L, PPP1R16B, PPP1R18, PPP1R1A, PPP1R1B, PPP1R1C, PPP1R3D, PPP1R3E, PPP1R3G, PPP1R8, PPP4R4, PPP6R3, PRAG1, PRAM1,
PRDM2, PRICKLE3, PRKCE, PRKD1, PRKD2, PRKD3, PRKDC, PRM2, PROB1, PROX1, PRPF38B, PRPF8, PRPSAP2, PRR14, PRR5, PRRC2A, PRRC2B, PRRT3, PRUNE2, PSRC1, PTH1R, PTOV1, PTPDC1, PTPN1, PTPN12,
PTPN14, PTPRA, PTPRN2, PWWP2B, PXK, R3HDM1, R3HDM2, RAB11FIP1, RAB18, RABEP1, RACGAP1, RALGAPA1, RALGAPA2, RALGAPB, RALY, RANBP2, RAP1B, RAPGEF1, RAPGEF2, RAPH1, RARA, RARG, RASA2, RASAL2, RASD1,
RASIP1, RAVER1, RBBP6, RBL2, RBM12B, RBM15, RBM15B, RBM17, RBM28, RBM6, RBM7, RBM8A, RCSD1, REEP3, RELCH, REM2, REV3L, REXO2, RFX7, RGPD1, RGPD2, RGPD3, RGPD4, RGPD5, RGPD6,
RGPD8, RGS14, RGS18, RGS3, RHBDF1, RHBDF2, RIMBP2, RIMS1, RIMS2, RIMS3, RIPOR2, RND3, ROBO1, ROBO3, RPAP3, RPH3A, RPL13, RPL27A, RPS6KA3, RPS9, RPTOR, RRAD, RRP12, RRP1B, RSBN1,
RUNX1, RUNX2, RUNX3, RUSC2, S1PR1, SACK1G, SACK1H, SAMSN1, SAP30BP, SASH3, SAV1, SAXO6, SCAF11, SCLT1, SCN11A, SEC13, SELENON, SEMA6A, SENP2, SENP7, SETD2, SF1, SGIP1, SGPL1, SGSM1,
SH2B3, SH3BP2, SH3BP4, SH3PXD2A, SHANK1, SHANK2, SHANK3, SHROOM4, SIPA1, SKA1, SKIC2, SLC18B1, SLC20A1, SLC20A2, SLC24A2, SLC39A10, SLC45A4, SLC9A1, SLK, SMAD2, SMTN, SNIP1, SNTB2, SOBP, SON,
SOWAHB, SOX9, SP140, SPAG5, SPATA18, SPECC1, SPEG, SPEN, SPG11, SPHK2, SPIRE2, SRC, SREBF1, SRGAP2, SRGAP3, SRRM1, SRRM2, SRSF1, SRSF10, SRSF2, SRSF3, SRSF6, SRSF9, SSH1, SSH3,
SSTR5, STAC2, STAR, STAT2, STK39, STX12, STX7, STXBP5, STYXL2, SUCO, SUFU, SUPT16H, SYNE2, SYNPO, SYTL2, TAB2, TACSTD2, TAL1, TAOK1, TAPT1, TASOR, TASOR2, TATDN2, TBC1D1, TBC1D13,
TBC1D14, TBC1D22B, TBC1D4, TCF20, TCOF1, TDRP, TERT, TESK1, TFAP2A, TFE3, TH, THOC2, THRAP3, TIAM1, TICRR, TIMELESS, TIPE2, TJP2, TJP3, TLK1, TMC6, TMCC3, TMED8, TMEM131, TMEM200A,
TMEM201, TMEM9B, TNFAIP2, TNFAIP3, TNFRSF10A, TNIK, TNNI3, TNS1, TOR4A, TP53BP2, TP53I11, TPPP, TRA2A, TRA2B, TRAK1, TRAK2, TRAPPC10, TRIM17, TRIM2, TRIP12, TROAP, TRPA1, TRPC1, TRPM2, TRPS1,
TRPV1, TRPV5, TSC2, TSHZ2, TTN, TWIST1, UBA1, UBAC1, UBAP1, UBE2O, UBR4, UBR5, UCKL1, UHRF1, ULK1, USP13, USP40, USP54, USP8, UVSSA, VGLL4, VIPAS39, VIPR2, WDR44, WHRN,
WNK1, WRNIP1, XAF1, XIRP1, YBX3, YJU2B, YLPM1, ZBTB21, ZBTB44, ZBTB46, ZC3H13, ZC3HAV1, ZCCHC17, ZDHHC5, ZFC3H1, ZFP91, ZFYVE9, ZNF185, ZNF219, ZNF318, ZNF462, ZNF608, ZNF609, ZNF638, ZNF84,
ZNRF2, ZRANB1, ZRSR2, ZZEF1
